# Symphalangism distal

Organism: Homo sapiens
Source: Enrichr library Rare Diseases GeneRIF ARCHS4 Predictions
Set type: genes associated with a disease
Resource: https://www.ncbi.nlm.nih.gov/gene/about-generif

Genes (200):
ABL1, ADCYAP1R1, ADGRA2, ADGRB2, AGAP1, AMOT, ANGPTL2, AQP4, ARHGAP21, ARHGAP35, ARHGEF17, ARHGEF25, ARHGEF4, ARNT2, ATN1, ATOH8, ATP1A2, ATP1B2, AWAT2, B4GALNT4, BACE1, BCAN, BOC, C14orf132, C1QL1,
CACHD1, CACNG7, CADM4, CD81, CDC42BPB, CDC42EP4, CDK2AP1, CERCAM, CERS1, CHST3, CLIP2, CLIP3, CNTFR, COL16A1, COLGALT2, CSNK1E, CSPG4, CSPG5, CST6, DAAM2, DAB2IP, DAG1, DCD, DCLK2, DDR1,
DDR2, DENND2B, DGAT2L6, DIPK1C, DKK3, DOCK1, DYNC1LI2, EFS, EPB41L2, EPN2, EVC, FAM168A, FAM181B, FBXL7, FERMT2, FEZ1, FGFR1, FKBP10, FMN2, FMNL2, FOXC1, FSTL1, FXYD6, FZD2, GABBR1,
GAS1, GFAP, GLI3, GPC1, GPM6B, GPR37, GPR37L1, GPRC5B, HIP1, HIPK2, HOXA11, HR, HTRA1, KCNIP3, KCNJ10, KIF7, KIRREL1, KRT25, KRT27, KRT33B, KRT35, KRT71, KRT79, KRT85, KRTAP1-1,
KRTAP1-5, KRTAP4-7, KRTAP9-3, LAMB2, LAMC1, LARP6, LLGL1, LOX, LPAR1, LRIG1, LRIG3, LRP1, LRRC15, MAP4, MAPK4, MAPK8IP1, MEGF8, MEIS3, MICAL3, MRC2, MTSS2, MXRA8, NAV2, NCAN, NCKAP1,
NDRG2, NDST1, NEO1, NFATC4, NFIX, NLGN2, NXN, OBSL1, OLFM2, OLIG1, OLIG2, PAMR1, PARVA, PCDHGA12, PCDHGB7, PCDHGC3, PDZRN3, PHLDB1, PLEKHB1, PLPP3, PMP2, PRRC2B, PRRX1, PRRX2, PSAPL1,
PTK7, PTMS, PTPN13, PTPRS, PXDN, QKI, RGMA, RND2, ROBO1, S100B, SALL1, SASH1, SCARA3, SCARF2, SCD5, SDC3, SELENON, SEPTIN11, SEPTIN8, SERPINH1, SH3BP4, SH3PXD2A, SH3PXD2B, SLAIN1, SLC6A1,
SMO, SOX2, SOX8, SPAG9, SPARC, SPRR4, SPTAN1, SYT11, TAFA5, TBC1D16, TCHH, TEAD1, TENM3, THRA, TIMP2, TNR, VANGL2, VSIG8, WASF3, WLS, ZBTB47, ZCCHC24, ZNF358, ZNF503, ZNF703
